GO0090004 positive regulation of establishment of protein localization in plasma membrane
Homo sapiens, miEAA, miRWalk GO mature

microRNAs (46):
hsa-miR-124-3p, hsa-miR-940, hsa-miR-1-3p, hsa-miR-17-5p, hsa-miR-10a-5p, hsa-miR-185-5p, hsa-miR-335-5p, hsa-miR-196a-5p, hsa-miR-221-3p, hsa-miR-181a-5p, hsa-miR-744-5p, hsa-miR-302a-3p, hsa-miR-125a-5p, hsa-miR-128-3p, hsa-miR-103a-3p, hsa-miR-21-5p, hsa-miR-29b-3p, hsa-miR-29a-3p, hsa-miR-24-3p, hsa-miR-26b-5p, hsa-miR-93-5p, hsa-miR-125b-5p, hsa-miR-149-3p, hsa-miR-376a-3p, hsa-miR-302b-3p,
hsa-miR-423-5p, hsa-miR-192-5p, hsa-let-7a-5p, hsa-miR-34a-5p, hsa-miR-302c-3p, hsa-miR-451a, hsa-miR-204-5p, hsa-miR-143-3p, hsa-miR-16-5p, hsa-miR-215-5p, hsa-miR-132-3p, hsa-miR-186-5p, hsa-miR-30a-5p, hsa-miR-331-3p, hsa-miR-320a-3p, hsa-miR-193b-3p, hsa-let-7b-5p, hsa-miR-505-5p, hsa-miR-302d-3p, hsa-miR-29c-3p, hsa-miR-155-5p
